Organism: Homo sapiens
Source: ChEA3 tissue library, colon
Content: genes co-expressed with the factor in samples of this tissue

Co-expressed genes (300):
ADNP2, ABHD17AP3, FBXO5, PHF5A, AC037482.2, AC087350.1, KTI12, GCC1, AC018867.1, SAPCD2P3, MYC, RP11-224O19.4, RHOQP1, TPRKBP2, MED26, TBCAP3, MAGEA2B, CTA-276O3.4, HASPIN, AC091180.1, RP4-756H11.4, NIFKP9, RP11-627K11.3, COX6B1P5, RP11-397G5.2,
CTC-571O20.1, RP11-253M7.3, DPRXP1, RP11-416A17.1, FOXD1, ZNF281, ZNF35, RP13-672B3.5, RP11-602M11.4, TRIB1, RP11-5P18.1, KCNT1, ASB6, RP11-365D23.2, NOL6, RP11-1H8.1, RNF225, ATP6V0E1P1, ZNF8-ERVK3-1, FBXW4P1, RP11-475I24.7, ADO, BRPF1, AC012314.19, RPS20P31,
MIPEPP1, RP11-479I16.2, UQCC4, TCF3P1, CBX8, TWNK, RP11-667M19.4, KRTAP2-3, SUPT4H1P1, RP11-231P20.5, ZIC5, TCEA1P4, DDX28, TMPRSS9, PRPS1P2, RBAK, RP11-1H8.4, EIF5AP3, ZBTB6, RP11-60E8.4, EID3, EID2, RP11-691F15.1, RP1-134O19.3, OVGP1,
RP11-144H23.2, YOD1, RPUSD2, ZNF263, UBE2FP3, BYSL, RP3-522J7.5, SNRPFP4, YRDC, IRF2BP1, SERTAD2, ZNF416, RP11-90P5.1, TYW2, PHF5AP1, DUTP2, RP13-26D14.2, CCT6A2P, NKRF, AF224669.3, ABHD16B, RP11-573D15.1, ZNF646, PHF13, SNRPCP19,
CTD-2521M24.13, WEE1, EXOC8, SDE2, NDUFB1P1, RP11-397P13.7, AKR7A2P1, RNF103-CHMP3, GZF1, TSSK5P, ZKSCAN4, AMOTL2, MED28P1, RRS1, HNRNPA3P9, MSTO2P, SMG8, TMEM201, RP11-753G20.2, DUSP5, CH17-38B12.4, SCGB3A2, ZNHIT2, RP11-87N3.6, RPL7P9,
AMIGO3, AC007279.2, RP11-214K3.5, SNIP1, GTF3C4, ZNF584, LRRC14, PIERCE1, CDT1, CYB5D1, SRSF2, NXPH4, RP11-95I19.1, CRKL, EIF1AD, RP13-1056D16.2, RP11-1072C15.1, ZNF180, ZNF597, ABHD17AP1, MARS2, CFAP144, CBARP, CAMSAP1, CYCSP10,
DNAJC19P6, MTND3P4, RP11-1084A12.1, RP11-248C1.4, RP11-345I18.1, CTU2, ZNF668, ZNF543, FIGNL1, KLHL17, TICRR, NOM1, PLK2, AUNIP, FBXO45, METRN, TIMM29, RP11-96L14.7, RP11-715F3.1, MRM2, ZNF17, KRTAP4-9, PSMD10P1, EPOP, RANBP6,
CLP1, DDN, SRRM5, KRTAP4-7, RP5-967N21.7, DDX47, TSPYL4, POLA1, UTP3, RP11-700F16.2, LRWD1, PUSL1, WNT16, UNC5A, GAPDHS, BBS10, TIGD5, IER3, RNGTT, ZKSCAN5, DUSP4, RP13-638C3.6, FKBPL, PLK4, ESS2,
RP11-536L3.4, DHX9, H2AX, BARHL1, PWP2, GRPEL1, RP11-473O4.1, NR2F2, FEM1A, NOC2L, DPH2, MTND1P9, PRPF4, WDR5B, MARK2P17, ZNF184, ZKSCAN2, ADAM11, RPS2P39, GEMIN4, THOC3, GJB3, MKRN3, TRMT44, ALYREF,
NUP93, CCNB1IP1, SRP68P3, QSOX2, BAG4, DUSP8P5, RNF40, RP3-425C14.6, RPL7P49, ATG12P2, RP11-631M21.7, ABCF2, PDP1, AC002400.1, RP11-460I13.6, TSC22D2, PKMP3, OVOL3, PURB, KLHL11, SLC25A1P1, ZSCAN21, SF3B3, PELO, CAMK2N2,
MAGEF1, RP11-384L8.2, ZIC2, MIEF1, EXOSC9, RPL35AP30, INPP5E, LTB4R2, GS1-124K5.12, NOP9, CILP2, DXO, CTC-224D3.1, TOE1, ZNF616, SLC39A6, NEK4, ZNF695, IRS1, NPM3, RPL7L1P12, KRT18P7, IPO4, SNRNP48, ZNF689,
ERCC6L, CTD-2083E4.5, ELOF1, ATP6V1E2, TRIM11, FAM185A, ZNF79, RP11-692M12.5, FGF18, VPS18, ZNF473, ZNF581, USPL1, RP11-471L13.3, RECQL4, KRTAP2-5P, POMGNT2, WDCP, ZNF830, NCAPG2, QTRT2, NUP188, RP11-627K11.5, CST6, VGF

Transcription factor: ZNF324 (zinc finger protein 324)
